Abnormal odontoid process morphology
Homo sapiens, Human Phenotype Ontology gene annotations

Abnormal structure of the odontoid process, which is a part of the C2 or axis vertebra and forms pivot of the structures forming the craniovertebral junction. The odontoid process is also known as the dens of the axis.

Identifier: HP:0003310
Synonyms: Abnormal odontoid peg; Abnormal odontoid process; Abnormality of the odontoid process
Parent terms: is a Abnormality of the vertebral column
Child terms with annotated genes: Hypoplasia of the odontoid process (27); Anteriorly placed odontoid process (2); Os odontoideum (2)

Genes with this phenotype in their diseases (3):
- DLL3 (delta like canonical Notch ligand 3): spondylocostal dysostosis 1, autosomal recessive (OMIM:277300)
- HES7 (hes family bHLH transcription factor 7): spondylocostal dysostosis 4, autosomal recessive (OMIM:613686)
- MESP2 (mesoderm posterior bHLH transcription factor 2): spondylocostal dysostosis 1, autosomal recessive (OMIM:277300)

Further genes annotated to more specific terms (31):
DDR2, GALNS, RMRP, GNPTAB, TRPV4, FLNA, COG4, LFNG, ALDH18A1, GLB1, COL2A1, TRAPPC2, GUSB, EIF2AK3, DKK1, BGN, NMNAT1, ARSB, DYM, IDUA, IARS2, LONP1, INPPL1, COMP, AIFM1,
RAB33B, FLNB, FGD1, FN1, EXTL3, NFIX
